Organism: Mus musculus
Source: miEAA, miRTarBase mature

microRNAs (4):
mmu-miR-125b-2-3p, mmu-miR-590-3p, mmu-miR-129-5p, mmu-miR-710

microRNA set: Dlgap4
